GO term: zinc ion binding
Species: Gallus gallus
Database: Gene Ontology annotations
Description: Binding to a zinc ion (Zn).
Identifier: GO:0008270
Synonyms: zinc binding; Zn binding
Parent terms: is a transition metal ion binding
Aspect: molecular function
Evidence codes: IBA biological aspect of ancestor; IDA direct assay; IEA electronic annotation; ISA sequence alignment; ISS sequence or structural similarity; NAS non-traceable author statement

Genes annotated directly (5):
- APIP (APAF1 interacting protein): enables, ISS; IEA
- LITAF (lipopolysaccharide induced TNF factor): enables, ISS; IBA
- CHDSD (chicken D-serine dehydratase): enables, IDA PMID:21676877
- PRIMPOL (primase and DNA directed polymerase): enables, ISS; IEA
- ACE (angiotensin I converting enzyme): enables, ISA PMID:7811282

Genes annotated directly: enables, IEA (594):
A0A8V0WZG5, A0A8V0X0A7, A0A8V0X712, A0A8V0X900, A0A8V0X993, A0A8V0XAE5, A0A8V0XCL3, A0A8V0XDV3, A0A8V0XFW7, A0A8V0XM72, A0A8V0XMG4, A0A8V0XP52, A0A8V0XQE2, A0A8V0XSC3, A0A8V0XT67, A0A8V0XUB8, A0A8V0XUM8, A0A8V0XUQ8, A0A8V0XVL7, A0A8V0XX66, A0A8V0XZV9, A0A8V0Y120, A0A8V0Y419, A0A8V0Y6A7, A0A8V0Y8A7,
A0A8V0Y8C3, A0A8V0Y8C6, A0A8V0YA33, A0A8V0YA35, A0A8V0YAC2, A0A8V0YEL8, A0A8V0YEU5, A0A8V0YEX7, A0A8V0YFC0, A0A8V0YJ53, A0A8V0YKJ6, A0A8V0YL38, A0A8V0YP80, A0A8V0YSW6, A0A8V0YVC0, A0A8V0Z0X1, A0A8V0Z6J2, A0A8V0ZEE5, A0A8V0ZP17, A0A8V0ZU19, A0A8V0ZY20, A0A8V0ZYL9, A0A8V1AAV0, A0A8V1AEI1, A0A8V1AMD1,
AARS1, AARS2, ACMSD, ADAMTS1, ADAMTS14, ADAMTS15, ADAMTS2, ADAMTS20, ADAMTS4, ADAMTS5, ADAMTS8, ADAMTS9, ADAT2, AEBP1, AFG3L2, AGBL1, AGBL2, AGBL3, AGBL5, AGTPBP1, AICDA, ALKBH8, ANKIB1, ANPEP, AR,
ARIH1, ARIH2, BBOX1, BHMT2, BLVRA, BRAP, BRCA1, CA10, CA12, CA13, CA14, CA15L, CA2, CA3, CA3A, CA4, CA5A, CA6, CA7, CA8, CA9, CAD, CDA, CDADC1, CDO1,
CECR1, CHURC1, CIZ1, CNBP, COQ4, CPA1, CPA2, CPA5, CPA6, CPB1, CPB2, CPD, CPE, CPM, CPN1, CPO, CPSF4, CPXM1, CPXM2, CPZ, CRBN, CREBBP, CTSA, CUL9, CXXC5,
CYLD, D2HGDH, DBF4, DBF4B, DCTD, DHH, DMD, DNAJC21, DNAJC24, DNLZ, DNMT1, DNPEP, DPEP1, DRP2, DTNA, DTX1, DTX2, DTX4, DUSP12, DYTN, EARS2, ECE1, EHMT1, ENPEP, ENPP3,
ENPP7, EP300, EPRS, ERAP1, ERI2, ERMAP, ESCO1, ESR1, ESR2, ESRRB, ESRRG, FBXO11, FBXO30, FBXO40, FGD4, FNTB, GALT, GATA1, GATA2, GATA3, GATA4, GATA5, GATA6, GATAD1, GATAD2B,
GCH1, GCM1, GDA, GLIS1, GLO1, GLRA1, GTF2H2, HERC2, HHIP, HIF1AN, HIVEP3, HNF4A, HNF4beta, HNF4G, IDE, IGHMBP2, IKZF4, IKZF5, ISCU, ITPR3, KAT6A, KAT7, KCMF1, KDM1B, KDM2A,
KDM2B, KDM4A, KDM4C, KDM5A, KDM7A, KMT2A, L3MBTL1, L3MBTL2, L3MBTL3, L3MBTL4, LACTB2, LANCL1, LHX1, LHX3, LHX4, LHX5, LIG3, LIN28A, LIN28B, LMCD1, LNPEP, LOC100858626, LOC100859276, LOC100859602, LOC101748694,
LOC101748706, LOC107050476, LOC107052288, LOC107052718, LOC107054982, LOC107055329, LOC112530482, LOC112530621, LOC112531814, LOC112532140, LOC121107320, LOC121107540, LOC121109412, LOC416146, LOC416147, LOC419888, LOC420374, LOC420992, LOC422426, LOC423176, LOC426626, LOC427010, LOC428867, LOC431003, LOC770705,
LOC777082, LTA4H, LTN1, LVRN, MAP3K1, MARCHF1, MARCHF11, MARCHF2, MARCHF3, MARCHF4, MARCHF5, MARCHF6, MARCHF7, MARCHF8, MATR3, MBTD1, MDM2, MEP1A, MEP1B, MIB1, MIB2, MID1, MID2, MIS18A, MMP1,
MMP10, MMP11, MMP13, MMP15, MMP16, MMP17, MMP2, MMP23A, MMP24, MMP27, MMP28, MMP7, MMP9, MNAT1, MORC1, MORC4, MPI, MSRB3, MTR, MYCBP2, MYT1, NANOS1, NANOS3, NAPEPLD, NBR1,
NEIL1, NEIL2, NEIL3, NFX1, NFXL1, NPEPPS, NQO2, NR1D1, NR1D2, NR1H3, NR1H4, NR1I3, NR2C1, NR2C2, NR2E1, NR2E3, NR2F1, NR2F2, NR2F6, NR3C1, NR3C2, NR4A1, NR4A2, NR4A3, NR5A1,
NR5A2, NR6A1, NSD1, NSMCE2, NT5E, NUDT12, OIP5, OTUD7A, OTUD7B, PAM, PARK2, PDXK, PDZRN3, PEX10, PEX12, PEX2, PGLYRP2, PGR, PHC1, PHC2, PHC3, PHF2, PHF5A, PIAS1, PIAS2,
PIAS3, PIAS4, PITRM1, PLA2G15, PLSCR1, PML, PMLL, POLE, POLR1A, POLR1B, POLR2K, POLR3A, POLR3B, POLR3K, PPARA, PPARD, PPARG, PRICKLE1, PRICKLE2, PRICKLE4, PRIM1, PRKCA, PRKCB, PTER, PTPN1,
RABGEF1, RABIF, RARA, RARB, RASGRP1, RBBP6, RBM20, RBX1, RC3H1, RCHY1, RHOG2, RNF139, RNF14, RNF144A, RNF144B, RNF145, RNF146, RNF151, RNF165, RNF19A, RNF19AL, RNF19B, RNF207, RNF216, RNF217,
RNF24, RNF4, RNF41, RNF7, RNF8, RNPEP, RNPEPL1, RORA, RORB, RORBL, RORC, RTN4IP1, RXRA, RXRG, S100A6, S100B, SCAPER, SEC23A, SETDB1, SETDB2, SF3A3, SIAH1, SIAH2, SIRT2, SIRT3,
SLU7, SMPD1, SMPDL3A, SMPDL3B, SNRPC, SORD, SPG7, SQSTM1, SRSF7, SRSF7L, ST18, SUPT4H1, SUV39H2, TAB2, TAB3, TADA2A, TARS, TCEA1, TCEA2, TCEA3, TET1, TET2, TET3, THRA, THRB,
TIPARP, TLL1, TLL2, TNFAIP3, TNFSF10, TNKS, TOP3A, TRAF1, TRAF2, TRAF3, TRAF4, TRAF5, TRAF6, TRAF7, TRAIP, TRHDE, TRIM13, TRIM14, TRIM2, TRIM23, TRIM24, TRIM27.1, TRIM27.2, TRIM28, TRIM29,
TRIM3, TRIM32, TRIM33, TRIM35, TRIM36, TRIM37, TRIM39.2, TRIM41, TRIM42, TRIM45, TRIM47, TRIM50, TRIM54, TRIM55, TRIM58, TRIM59, TRIM63, TRIM66, TRIM67, TRIM7.1, TRIM7.2, TRIM71, TRIM9, TRIP12, TRIP4,
TRPS1, TTF2, UBR1, UBR2, UBR3, UBR4, UBR5, UBR7, UHRF1, UPF1, USP13, USP16, USP20, USP22, USP3, USP33, USP39, USP44, USP45, USP49, USP5, UTRN, VAT1, VAT1L, VDR,
WBP4, WT1, YPEL1, YPEL2, YPEL5, ZADH2, ZBTB48, ZC3HC1, ZCCHC10, ZCCHC11, ZCCHC14, ZCCHC17, ZCCHC2, ZCCHC24, ZCCHC4, ZCCHC6, ZCCHC7, ZCCHC8, ZCCHC9, ZCRB1, ZDBF2, ZFAND1, ZFAND2A, ZFAND3, ZFAND4,
ZFAND5, ZFAND6, ZFHX3, ZFHX4, ZFR2, ZGRF1, ZMAT2, ZMAT3, ZMAT4, ZMAT5, ZMIZ1, ZMPSTE24, ZMYM2, ZMYM3, ZMYM4, ZMYND11, ZMYND8, ZNF106, ZNF276, ZNF318, ZNF330, ZNF346, ZNF385A, ZNF385B, ZNF385C,
ZNF385D, ZNF407, ZNF512, ZNF512B, ZNF593, ZNF622, ZNF711, ZNF830, ZNHIT3, ZNHIT6, ZPR1, ZRANB3, ZSWIM1, ZSWIM5, ZSWIM6, ZSWIM7, ZSWIM8, ZZEF1, ZZZ3

Genes annotated directly: enables, IBA; IEA (8):
C11orf54, CHORDC1, CRIP1, CZIB, DHX58, ENPP2, IFIH1, QPCT

Genes annotated directly: enables, IEA; IBA (8):
- SEC24D (SEC24 homolog D, COPII coat complex component)
- ADH6 (alcohol dehydrogenase 6 (class V))
- SEC24B (SEC24 homolog B, COPII coat complex component)
- SEC24C (SEC24 homolog C, COPII coat complex component)
- RPS29 (ribosomal protein S29)
- ADH1C (alcohol dehydrogenase 1C (class I), gamma polypeptide)
- POLR2L (RNA polymerase II subunit L)
- SEC24A (SEC24 homolog A, COPII coat complex component)

Genes annotated directly: enables, IEA; ISS (13):
- TES (testin LIM domain protein)
- RAG2 (recombination activating gene 2)
- TK1 (thymidine kinase 1)
- RAG1 (recombination activating 1)
- SEC23B (Sec23 homolog B, coat complex II component)
- KDM5B (lysine demethylase 5B)
- SHH (sonic hedgehog)
- RGN (regucalcin)
- UBA5 (ubiquitin like modifier activating enzyme 5)
- ADA (adenosine deaminase)
- SIRT5 (sirtuin 5)
- PARP1 (poly(ADP-ribose) polymerase 1)
- BLM (Bloom syndrome RecQ like helicase)

Genes annotated directly: enables, IBA (6):
- CRIP2 (cysteine rich protein 2)
- CDIP1 (cell death-inducing p53 target 1)
- CBWD1 (COBW domain containing 1)
- HRG (histidine rich glycoprotein)
- LOC107054634 (lipopolysaccharide-induced tumor necrosis factor-alpha factor homolog)
- TMEM163 (transmembrane protein 163)

Genes annotated directly: enables, ISS (5):
- EGR1 (early growth response 1)
- SAMHD1 (SAM and HD domain containing deoxynucleoside triphosphate triphosphohydrolase 1)
- TIMP3 (TIMP metallopeptidase inhibitor 3)
- BMI1 (BMI1 proto-oncogene, polycomb ring finger)
- MT4 (metallothionein 4)

Complexes and other annotated entities (1):
- Collagen type IX trimer: enables, NAS PMID:27897211
